Metabolism: 1CC: transsulfuration
Caenorhabditis elegans, WormCat

Genes (10):
T25D3.3, cth-1, cysl-3, gcs-1, cysl-4, cbs-2, cth-2, cbl-1, C01G10.7, cbs-1
